GO term: mitotic spindle pole
Species: Dictyostelium discoideum
Database: Gene Ontology annotations
Description: Either of the ends of a mitotic spindle, a spindle that forms as part of mitosis, where spindle microtubules are organized; usually contains a microtubule organizing center and accessory molecules, spindle microtubules and astral microtubules.
Identifier: GO:0097431
Parent terms: is a spindle pole; part of mitotic spindle
Aspect: cellular component
Evidence codes: IBA biological aspect of ancestor; IDA direct assay

Genes annotated directly (8):
- DDB_G0277133 (SNF7 family protein): located in, IDA PMID:35298348
- DDB_G0278793 (hypothetical protein): is active in, IBA
- DDB_G0282851 (hypothetical protein): located in, IDA PMID:29690637
- DDB_G0283111 (centrosomal protein 75 kDa): located in, IDA (exists during mitotic telophase; exists during mitotic prometaphase) PMID:28104305
- DDB_G0285313 (hypothetical protein): is active in, IDA PMID:34572033
- DDB_G0286713 (hypothetical protein): is active in, IBA
- DDB_G0287165 (AAA ATPase domain-containing protein): located in, IDA (exists during mitotic telophase) PMID:35298348
- plk (polo family protein kinase): located in, IDA (existence overlaps mitotic metaphase) PMID:39329697
